leptin-mediated signaling pathway
Xenopus tropicalis, Gene Ontology annotations

The series of molecular signals initiated by leptin binding to its receptor on the surface of a cell, and ending with the regulation of a downstream cellular process, e.g. transcription. Leptin is a hormone manufactured primarily in the adipocytes of white adipose tissue, and the level of circulating leptin is directly proportional to the total amount of fat in the body.

Identifier: GO:0033210
Synonyms: leptin-mediated signalling pathway
Parent terms: is a cytokine-mediated signaling pathway; part of cellular response to leptin stimulus
Child terms with annotated genes: negative regulation of appetite by leptin-mediated signaling pathway (1)
Aspect: biological process
Evidence codes: IBA biological aspect of ancestor

Genes annotated directly (2):
- stat3.2 (signal transducer and activator of transcription 3, gene 2): involved in, IBA
- stat3 (signal transducer and activator of transcription 3 gene 1): involved in, IBA

Further genes annotated to more specific terms (1):
- lep (leptin)
